Gene list: response to nitric oxide
Species: Homo sapiens
Database: Harmonizome dataset GO Biological Process Annotations 2025
Description: Any process that results in a change in state or activity of a cell or an organism (in terms of movement, secretion, enzyme production, gene expression, etc.) as a result of a nitric oxide stimulus. (Gene Ontology, GO_0071731)
Link: http://amigo.geneontology.org/amigo/term/GO:0071731
Set type: biological process
Association: gene-biological process associations from curated gene annotations
Measurement: association by literature curation

Genes (12):
- CCL19 (C-C motif chemokine ligand 19)
- KCNC2 (potassium voltage-gated channel subfamily C member 2)
- MINDY4 (MINDY lysine 48 deubiquitinase 4)
- FOXO1 (forkhead box O1)
- CDK2 (cyclin dependent kinase 2)
- MMP3 (matrix metallopeptidase 3)
- CCR7 (C-C motif chemokine receptor 7)
- EGLN1 (egl-9 family hypoxia inducible factor 1)
- TXN2 (thioredoxin 2)
- MTR (5-methyltetrahydrofolate-homocysteine methyltransferase)
- GUCY1B1 (guanylate cyclase 1 soluble subunit beta 1)
- DPEP1 (dipeptidase 1)
